Organism: Arabidopsis thaliana
Source: Gene Ontology annotations
Aspect: molecular function
Evidence codes: IEA electronic annotation; IMP mutant phenotype

Genes annotated directly (3):
- CLF (SET domain-containing protein): enables, IMP PMID:17881378
- MEA (SET domain-containing protein): enables, IEA
- SWN (SET domain-containing protein): enables, IEA

GO term: histone H3K27 trimethyltransferase activity
Catalysis of the reaction: L-lysyl27-[histone H3] + 3 S-adenosyl-L-methionine = 3 H+ + N6,N6,N6-trimethyl-L-lysyl27-[histone H3] + 3 S-adenosyl-L-homocysteine. This reaction is the successive addition of three methyl groups to the unmethylated lysine residue at position 27 of histone H3, producing histone H3K27me3.
Identifier: GO:0140951
Synonyms: histone H3-K27 trimethylase activity; histone H3K27 mono/di/trimethylase activity; histone H3K27 trimethylase activity; histone lysine N-trimethyltransferase activity (H3-K27 specific)
Parent terms: is a histone H3K27 methyltransferase activity
